Alzheimers disease
Rattus norvegicus, PTMsigDB

Category: disease-associated sites curated by PhosphoSitePlus

Proteins with sites that go up (1):
- P19332: S510 up; S513 up; T492 up; T516 up; S707 up; S715 up
